SUMO ligase complex
Aspergillus nidulans FGSC A4, Gene Ontology annotations

A protein ligase complex that enables protein sumoylation. Consists of a SUMO-protein transferase and other proteins that may confer substrate specificity of the complex.

Identifier: GO:0106068
Synonyms: SUMO transferase complex; SUMO-protein ligase complex; Sumoylation complex
Parent terms: is a transferase complex
Child terms with annotated genes: Smc5-Smc6 complex (5)
Aspect: cellular component
Evidence codes: IEA electronic annotation

Genes annotated directly (1):
- ANIA_04399 (E2 SUMO-conjugating protein UBC9): part of, IEA

Further genes annotated to more specific terms (5):
- ANIA_08742 (DNA repair ATPase SMC5)
- ANIA_03062 (protein pcpA)
- ANIA_10240 (SUMO ligase MMS21)
- ANIA_10415 (DNA repair protein SMC6)
- ANIA_04710 (Smc5-Smc6 complex subunit NSE4)
